GO term: dichotomous subdivision of terminal units involved in lung branching
Species: Canis lupus familiaris
Database: Gene Ontology annotations
Description: The process in which a lung bud bifurcates.
Identifier: GO:0060448
Synonyms: bud bifurcation involved in lung branching
Parent terms: is a dichotomous subdivision of an epithelial terminal unit; part of epithelial tube branching involved in lung morphogenesis
Aspect: biological process
Evidence codes: IEA electronic annotation

Genes annotated directly (1):
- CTSH (cathepsin H): involved in, IEA
